oocyte development
Homo sapiens, Gene Ontology annotations

The process whose specific outcome is the progression of an oocyte over time, from initial commitment of the cell to its specific fate, to the fully functional differentiated cell.

Identifier: GO:0048599
Parent terms: is a germ cell development; part of oocyte differentiation
Child terms with annotated genes: oocyte growth (3); oocyte maturation (22); oocyte construction (6)
Aspect: biological process
Evidence codes: IBA biological aspect of ancestor; IEA electronic annotation; ISS sequence or structural similarity; NAS non-traceable author statement; TAS traceable author statement

Genes annotated directly (9):
- FIGLA (folliculogenesis specific bHLH transcription factor): involved in, NAS PMID:15044608
- IL12B (interleukin 12B): involved in, TAS PMID:16772281
- MEIOC (meiosis specific with coiled-coil domain): involved in, ISS; IEA
- NPPC (natriuretic peptide C): involved in, IEA
- NPR2 (natriuretic peptide receptor 2): involved in, IEA
- YBX2 (Y-box binding protein 2): involved in, IEA
- YTHDC2 (YTH N6-methyladenosine RNA binding protein C2): involved in, ISS; IEA
- ZGLP1 (zinc finger GATA like protein 1): involved in, ISS; IBA; IEA
- ZP3 (zona pellucida glycoprotein 3): involved in, ISS

Further genes annotated to more specific terms (29):
- PDE3A (phosphodiesterase 3A)
- PLD6 (phospholipase D family member 6)
- TDRKH (tudor and KH domain containing)
- RXFP2 (relaxin family peptide receptor 2)
- KMT2D (lysine methyltransferase 2D)
- EDN1 (endothelin 1)
- TUT4 (terminal uridylyl transferase 4)
- WASHC5 (WASH complex subunit 5)
- PABPC4L (poly(A) binding protein cytoplasmic 4 like)
- TDRD1 (tudor domain containing 1)
- EREG (epiregulin)
- ANG (angiogenin)
- OOSP2 (oocyte secreted protein 2)
- TUBB8 (tubulin beta 8 class VIII)
- FOXL2 (forkhead box L2)
- DCAF13 (DDB1 and CUL4 associated factor 13)
- TDRD7 (tudor domain containing 7)
- LSM14B (LSM family member 14B)
- YTHDF2 (YTH N6-methyladenosine RNA binding protein F2)
- ZAR1 (zygote arrest 1)
- PABPC1L (poly(A) binding protein cytoplasmic 1 like)
- EDNRA (endothelin receptor type A)
- CCNB1 (cyclin B1)
- MOS (MOS proto-oncogene, serine/threonine kinase)
- RAB24 (RAB24, member RAS oncogene family)
- TDRD6 (tudor domain containing 6)
- TDRD5 (tudor domain containing 5)
- ZAR1L (zygote arrest 1 like)
- TUT7 (terminal uridylyl transferase 7)
